MP_HYPOACTIVITY
Mus musculus, MSigDB 2026.2.Mm, Mammalian Phenotype Ontology

general reduction in the movement of the body or any of its parts

Exact source: MP:0031392

Members (1051):
2310039L15Rik, 2700054A10Rik, a, Aaas, Abca3, Abcb11, Abcd1, Abi2, Acads, Acer3, Acot13, Acta1, Actr3b, Acvr1c, Adcy3, Adcy5, Adgrl2, Adh7, Adipor1, Adk, Adora2a, Adprm, Adra1d, Aebp1, Afap1l2,
Afg2b, Agbl1, Agl, Agpat2, Agtpbp1, Agtr2, Akap11, Alk, Alkbh7, Alox8, Als2, Anapc7, Ank2, Ank3, Ankle1, Ankrd28, Anxa11, Ap1s2, Ap3s2, Ap4e1, Ap5m1, Apex2, Apod, Apoe, App,
Aqp1, Aqp2, Arfgef1, Arhgap24, Arhgap44, Arhgef12, Arid1b, Arid4a, Arl6ip5, Art5, Arx, Asah1, Asb7, Asl, Aspa, Asxl2, Atf3, Atg2b, Atg4c, Atm, Atox1, Atp13a2, Atp13a3, Atp1a2, Atp1a3,
Atp1b1, Atp2a2, Atp2b1, Atp2b2, Atp2b3, Atp5if1, Atp5mc3, Atp6v0b, Atp6v1d, Atp7a, Atp7b, Atrnl1, Atxn1, Atxn1l, Atxn3, Atxn7, B4galnt4, Bach2, Bahcc1, Bahd1, Barx1, Bbs1, Bcat2, Bche, Bckdk,
Bcs1l, Bdnf, Bex2, Bicc1, Bicdl1, Bltp1, Bmp3, Bmp6, Borcs7, Bpifa2, Brd3, Bscl2, Bsx, Btd, C1ql4, C1qtnf1, C2cd5, Cabp1, Cacna1a, Cacna1c, Cacna1g, Cacna1i, Cacna2d1, Cacna2d2, Cacnb4,
Cacng2, Camk2b, Camk4, Caskin1, Casp6, Casr, Cav1, Cavin1, Cbarp, Cbr3, Cc2d2a, Ccar2, Ccdc141, Ccdc198, Ccdc28a, Ccnb1ip1, Ccnj, Ccr10, Ccr8, Cct3, Cct7, Cd81, Cdh11, Cdh23, Cdh4,
Cdkl1, Cdkl5, Cdo1, Cdyl2, Cebpa, Cenpv, Cenpx, Cep128, Cep170b, Cep19, Cer1, Cers1, Ces1c, Cfap119, Cfi, Champ1, Chd2, Chd8, Cherp, Chordc1, Chrna7, Chrne, Chst10, Chst3, Chst8,
Cib3, Cisd2, Ciz1, Ckmt1, Clcn1, Clcn6, Clcnkb, Cldn12, Clic5, Clp1, Clpp, Clptm1, Clptm1l, Cmpk2, Cnot3, Cnot6l, Cnot7, Cnp, Cnr1, Cntnap1, Cntnap4, Coa5, Coa8, Col10a1, Col19a1,
Col1a1, Col4a3, Col9a2, Colgalt2, Commd9, Comt, Copb2, Cops4, Coq8b, Coq9, Coro1c, Cox7a2l, Cpap, Cpe, Cpeb3, Cplx2, Creb1, Crebbp, Crhr2, Ctnnb1, Ctns, Ctsa, Ctsd, Cx3cl1, Cyb5d2,
Cybb, Cyfip1, Cyp11a1, Cyp17a1, Cyp19a1, Cyp27b1, Cyp2d22, Cyp4x1, Cyp7a1, Cys1, Cystm1, D630045J12Rik, Dazap1, Dbn1, Dbnl, Dbp, Dbt, Dcaf11, Dcaf5, Dcaf8, Dctn1, Ddc, Ddhd2, Ddit3, Ddx17,
Ddx21, Decr1, Defb1, Defb34, Dennd6b, Des, Dguok, Dhcr7, Dhx30, Dhx9, Dipk2b, Dis3l2, Disc1, Dixdc1, Dlg4, Dlgap2, Dll1, Dlx5, Dnajc12, Dnajc5, Dnajc7, Dnase1l2, Dnm2, Dnmt3a, Dock3,
Dpcd, Dpf3, Dpp8, Dpp9, Drd1, Drd2, Drd3, Drd4, Dsg1c, Dst, Dtx1, Dync1h1, Dynll2, Dyrk1a, Dyrk1b, Ecsit, Edrf1, Eef1d, Efna5, Efr3b, Egr2, Ehf, Ehmt1, Eif2ak3, Eif4a2,
Eif4h, Elf3, Elfn1, Elk3, Elmod1, Elovl4, Elovl5, Emc3, Eml1, Enah, Endod1, Enho, Enpp1, Epc2, Epcam, Epdr1, Epha3, Errfi1, Espn, Esr1, Esr2, Esrra, Ethe1, Evi5l, F5,
Fa2h, Faah, Fads1, Fam193a, Fam20c, Fam83h, Fancd2, Faxc, Fbxo2, Fbxo25, Fcho1, Fech, Fezf2, Fgd5, Fgf10, Fgf21, Fgf23, Fgfr2, Fhip1b, Flnc, Flvcr2, Fmr1, Fndc3a, Fnip1, Foxb1,
Foxd2, Foxg1, Foxj1, Foxo3, Foxo6, Foxp2, Foxp3, Foxr2, Frmd6, Ftl1, Fto, Fubp1, Fuca1, Fyn, Fzd1, G0s2, Gaa, Gabbr1, Gabra2, Gabrb3, Gad2, Gal3st1, Galr2, Galr3, Gars1,
Gatad2b, Gatm, Gbx1, Gcdh, Gcg, Gcgr, Gch1, Gcnt2, Gde1, Gdf10, Gdf15, Gdf5, Gfus, Ggt1, Gh, Ghrhr, Ghsr, Gigyf1, Gigyf2, Gjb6, Gjc2, Gk, Glb1, Gli2, Gnao1,
Gnas, Gnasas1, Gnb1, Gng8, Gnl1, Gnrh1, Gns, Golm1, Gpatch4, Gpr101, Gpr37, Gpr45, Gpr82, Gpr88, Gprasp1, Gprc5b, Gpt2, Gria1, Gria2, Gria4, Grid2, Grik3, Grin1, Grin2a, Grin2b,
Grin2c, Grin2d, Grin3b, Grk5, Grm1, Gstm1, Gstt1, Gt(ROSA)26Sor, Gtf2i, Gtf2ird1, Gulo, Hacd2, Hcn1, Hcn2, Hcrt, Hdac2, Hdac4, Hdgf, Hexa, Hexb, Hgs, Hgsnat, Hhatl, Hif1an, Hilpda,
Hip1, Hipk3, Hmbs, Hmga2, Hmgb1, Hmgcs2, Hmgn1, Hmox1, Hnmt, Hnrnpd, Hnrnph2, Hoxc13, Hpdl, Hprt1, Hrh1, Hrh3, Hsd17b1, Hsd17b4, Htr1a, Htr2c, Htra2, Htt, Hydin, Ica1, Id2,
Id4, Ids, Idua, Ier3ip1, Ier5l, Ifnar1, Ifng, Ift81, Igf2bp1, Ikzf4, Il1r1, Il1rl2, Il2ra, Il9r, Ino80, Ino80d, Inppl1, Ins2, Insig1, Insyn1, Iqsec3, Ireb2, Irf2bpl, Irx1, Isca1,
Itpkb, Jam3, Kash5, Kat8, Katnip, Kcnb2, Kcnd3, Kcne1, Kcnf1, Kcnh7, Kcnj11, Kcnn2, Kcnt1, Kcnt2, Kdm1a, Kdm3b, Khdrbs2, Kif13a, Kif1a, Kif20a, Kif6, Kiss1r, Kl, Klhdc2, Klhl22,
Klk15, Kpna2, Krt16, Krt34, Krtap17-1, Krtap9-3, L1cam, Lactb2, Lama2, Lama4, Lamb2, Lamtor4, Lats1, Lbr, Ldb3, Leap2, Lemd3, Lep, Lepr, Leprotl1, Lgals3, Lhfpl6, Lhx6, Lipm, Lmf1,
Lmna, Lmo1, Lmod2, Lmod3, Lnpep, Lox, Lpar1, Lrch2, Lrfn4, Lrig2, Lrp5, Lrrc17, Lrrc41, Lrrc49, Lrrc4b, Lrrtm1, Lsm2, Ltn1, Lyst, Lyz2, M6pr, Macroh2a2, Mag, Maged1, Magel2,
Mamdc2, Maoa, Map1b, Mapk15, Matr3, Mbd5, Mboat2, Mboat7, Mbp, Mc2r, Mc3r, Mcm2, Mcoln1, Mcur1, Mdc1, Mdfic, Mdga2, Mecp2, Med25, Meis1, Mettl23, Mettl3, Mettl5, Mex3a, Mfng,
Mfsd2a, Mgll, Miga1, Minar2, Mipol1, Mir199a-2, Mkks, Mmaa, Mmd, Mmp14, Mmut, Mn1, Mogat2, Morc2a, Mpv17, Mpz, Mras, Mrpl3, Mrpl41, Mrs2, Msantd2, Msi2, Mstn, Mtm1, Mtmr6,
Mvk, Myg1, Myl6b, Myo1b, Myoz3, Mysm1, Nab2, Napb, Nars2, Nat8l, Naxd, Nbea, Ncf1, Ncln, Ncoa2, Ncoa3, Ncs1, Ndfip2, Ndufa1, Ndufs1, Ndufs4, Ndufv3, Neb, Nedd4, Nedd4l,
Negr1, Nemp1, Neto2, Neurod2, Neurog2, Nfkb1, Ngfr, Nipsnap3b, Nisch, Nlgn3, Nmu, Nodal, Nos3, Npc1, Npepps, Npffr2, Nphp3, Nptn, Npy, Npy1r, Npy2r, Npy5r, Nr4a2, Nrcam, Nrxn2,
Nsun5, Nt5e, Ntan1, Ntf3, Nucb1, Nucks1, Nudt15, Nup54, Nxn, Oat, Ogdhl, Ogg1, Olfm2, Opa3, Oprm1, Otc, Otop1, Otud7a, P2rx2, P3h1, P3h2, Pamr1, Pank3, Park7, Pawr,
Pbx4, Pck1, Pcm1, Pcp4l1, Pcsk1, Pcsk1n, Pdcd6ip, Pde10a, Pdlim4, Pdlim5, Pdpn, Pdpr, Pdyn, Penk, Pepd, Pex13, Pex2, Pgam5, Pgap4, Phf14, Phf6, Phldb1, Phlpp1, Phox2a, Piezo1,
Pik3c2a, Pink1, Pipox, Pitrm1, Pitx3, Pja1, Pla2g6, Plaa, Plat, Plcb1, Plcb2, Plcb4, Pllp, Plp1, Plppr5, Pmp22, Pnpla1, Polr2b, Popdc1, Pou2f2, Ppargc1a, Ppargc1b, Ppfibp1, Ppp1cc, Ppp1r3b,
Ppp2r5c, Ppp6r1, Prdm12, Prdm8, Prex2, Prf1, Prg4, Prnp, Prokr2, Prop1, Prox1, Prss12, Prss35, Prx, Psap, Psd3, Psip1, Pstpip2, Ptger1, Ptger4, Ptges3, Ptgfrn, Ptma, Ptpn2, Ptpra,
Pts, Ptx4, Pura, Pus1, Pygm, Pzp, Qki, Qrfp, Rab27a, Rab3il1, Rabgap1, Rad18, Ralbp1, Rasd2, Rb1, Rbpjl, Rcan2, Reep1, Reln, Rergl, Rfx7, Rgs17, Rgs7, Rhobtb2, Rhoq,
Rimkla, Rln3, Rnase10, Rnd3, Rnf10, Rnf115, Rnf148, Rnf187, Rnf25, Rnf43, Robo1, Rora, Rpe65, Rps23rg1, Rps9, Rsad2, Rsbn1l, Rsph9, Rtn4r, Rxfp2, Rxfp3, Ryr1, Samd4, Sbspon, Scarb1,
Scn3a, Scn8a, Scnn1a, Scnn1g, Scube3, Scyl1, Sdhb, Sec11c, Sele, Selenom, Selenon, Selenop, Selenos, Selenot, Selp, Serac1, Serpina6, Sertad3, Sez6, Sez6l, Sf3b1, Sgce, Sgcg, Shank1, Shank3,
Sigmar1, Sirt1, Six1, Ski, Slc12a5, Slc18a2, Slc19a3, Slc1a1, Slc22a3, Slc23a1, Slc25a18, Slc27a4, Slc2a1, Slc34a1, Slc38a3, Slc39a8, Slc46a1, Slc48a1, Slc4a10, Slc6a1, Slc6a2, Slc6a3, Slc6a4, Slc6a7, Slc6a8,
Slc6a9, Slc7a10, Slc7a8, Slit1, Slitrk1, Slitrk6, Slurp1, Slurp2, Smad3, Smap1, Smarce1, Smdt1, Smim20, Smn1, Smpd1, Smpdl3b, Snap25, Snhg14, Snorc, Snx6, Socs7, Sod1, Sod2, Sox14, Sox21,
Sp4, Spag17, Sparc, Spata24, Sppl3, Spr, Spred1, Srgap3, Srp72, Sstr1, Sstr2, Stard10, Stau1, Steap4, Stim1, Strada, Strbp, Stt3b, Stx11, Stxbp5l, Sun1, Susd4, Sv2c, Syap1, Syce1,
Syngap1, Synpo, Syt7, Taar8b, Tal2, Tars3, Tatdn1, Tbc1d7, Tbck, Tbx3, Tcf7l2, Ten1, Tent5a, Terc, Tg, Tgds, Tgfa, Tgm1, Th, Thoc6, Thrb, Tiam1, Timp3, Tk2, Tle4,
Tmco6, Tmem132c, Tmem201, Tmem74, Tmem79, Tmprss6, Tmsb4x, Tnf, Tnfrsf11b, Tnfrsf1b, Tnks, Tnni3, Tnrc18, Tor1a, Tox2, Tpgs2, Tph2, Tpp1, Tram1, Trank1, Trappc4, Trappc9, Trarg1, Trex1, Trh,
Trib2, Trim37, Trim39, Trim46, Trim54, Trip11, Trmt1l, Trmt2a, Trp53, Tsg101, Ttbk1, Ttc12, Ttc19, Ttr, Tubg1, Txndc11, Tysnd1, Tyw1, U2surp, Ube2a, Ube2d3, Ube3a, Ube3c, Ubqln4, Ubr1,
Uchl5, Ugt8a, Unc5c, Unc5cl, Unc79, Uprt, Usp29, Usp31, Vangl2, Vdr, Vegfa, Vegfb, Vezt, Vipr1, Vipr2, Vps13a, Vps13b, Vps13c, Vps35, Vps37d, Vsig4, Wee2, Wfs1, Wrnip1, Wsb2,
Wwox, Wwp1, Wwtr1, Xirp2, Xkr4, Xrcc5, Zbtb12, Zbtb5, Zdhhc13, Zdhhc16, Zeb1, Zfhx3, Zfp106, Zfp280d, Zfp423, Zfp524, Zfp579, Zfp605, Zfr2, Zfyve19, Zic1, Zic2, Zic3, Zmym2, Zscan10,
Zyg11b
